# GOBP_INTERLEUKIN_23_MEDIATED_SIGNALING_PATHWAY

Organism: Homo sapiens
Source: MSigDB 2026.2.Hs, GO biological process

interleukin-23-mediated signaling pathway

Members (8):
- JAK2 (Janus kinase 2)
- IL23R (interleukin 23 receptor)
- IL12RB1 (interleukin 12 receptor subunit beta 1)
- STAT3 (signal transducer and activator of transcription 3)
- TYK2 (tyrosine kinase 2)
- P4HB (prolyl 4-hydroxylase subunit beta)
- IL12B (interleukin 12B)
- IL23A (interleukin 23 subunit alpha)

Exact source: GO:0038155
